KRT15 (Homo sapiens): relations recorded in curated interaction databases

KRT15 interacts with ABI2 (IntAct/BioGRID/HPRD) [PMID 16189514, 25416956, 29892012, 32296183]; ABI3 (IntAct/BioGRID/HPRD) [PMID 16189514]; ABLIM1 (IntAct/BioGRID/HPRD) [PMID 16189514]; AMOT (IntAct/BioGRID) [PMID 25416956, 31515488, 32296183]; AMOTL2 (IntAct/BioGRID/HPRD) [PMID 16189514, 25416956]; ANKRD36BP1 (IntAct/BioGRID) [PMID 16189514, 25416956]; APC (IntAct/BioGRID) [PMID 20936779]; ARC (IntAct/BioGRID/HPRD) [PMID 16189514]; ARFIP2 (IntAct/BioGRID) [PMID 25416956, 32296183]; ATP5PO (IntAct/BioGRID) [PMID 25416956]; ATP6V1H (IntAct) [PMID 27107014]; BEX2 (IntAct/BioGRID) [PMID 25416956]; C1orf216 (IntAct/BioGRID/HPRD) [PMID 16189514, 25416956]; C2CD6 (IntAct/BioGRID) [PMID 25416956]; CALCOCO1 (IntAct/BioGRID/HPRD) [PMID 16189514]; CAPN10 (HPRD) [PMID 16189514]; CARD9 (IntAct/BioGRID) [PMID 32296183]; CCDC120 (IntAct/BioGRID/HPRD) [PMID 16189514, 29892012]; CCDC185 (IntAct/BioGRID/HPRD) [PMID 16189514, 31515488]; CCDC187 (BioGRID) [PMID 32296183]; CCDC87 (IntAct/BioGRID) [PMID 25416956]; CCHCR1 (IntAct/BioGRID) [PMID 25416956, 29892012, 32296183]; CCNB1IP1 (IntAct/BioGRID) [PMID 25416956, 31515488]; CCNC (IntAct/BioGRID) [PMID 25416956]; CDK18 (IntAct/BioGRID) [PMID 32296183].
KRT15 interacts with CEP57 (IntAct/BioGRID) [PMID 25416956]; COX5B (IntAct/BioGRID) [PMID 25416956]; CREB5 (IntAct/BioGRID) [PMID 25416956]; CRK (BioGRID) [PMID 19380743]; CYTH4 (BioGRID) [PMID 25416956]; DEPP1 (IntAct/BioGRID/HPRD) [PMID 16189514]; DES (IntAct/BioGRID) [PMID 32296183]; DEUP1 (IntAct/BioGRID) [PMID 25416956]; DGCR6L (IntAct/BioGRID/HPRD) [PMID 16189514]; DTNB (IntAct/BioGRID) [PMID 32296183]; EFHC1 (IntAct/BioGRID) [PMID 25910212]; ENKD1 (IntAct/BioGRID) [PMID 32296183]; EPC1 (IntAct/BioGRID) [PMID 25416956]; ESR1 (IntAct) [PMID 25604459]; ESR2 (IntAct) [PMID 25604459]; EXOC8 (IntAct/BioGRID/HPRD) [PMID 16189514]; FAM107A (IntAct/BioGRID/HPRD) [PMID 16189514]; FAM110A (IntAct/BioGRID) [PMID 25416956, 32296183]; FANCG (IntAct) [PMID 31515488]; GAS8 (IntAct/BioGRID) [PMID 32296183]; GFAP (IntAct/BioGRID) [PMID 25416956, 25910212, 32296183]; GLYCTK (IntAct/BioGRID) [PMID 25416956]; GRB2 (BioGRID) [PMID 19380743]; HAPLN2 (IntAct/BioGRID) [PMID 32296183]; HAUS1 (IntAct/BioGRID) [PMID 25416956].
KRT15 interacts with HEXIM1 (BioGRID) [PMID 29845934]; HGS (IntAct/BioGRID) [PMID 25416956, 32296183]; HMG20B (IntAct/BioGRID) [PMID 25416956]; HNRNPA1 (BioGRID) [PMID 25324306]; HOXB6 (IntAct/BioGRID/HPRD) [PMID 16189514]; IKBIP (IntAct/BioGRID) [PMID 25416956]; KANSL1 (IntAct/BioGRID) [PMID 16189514, 25416956, 31515488]; KDM1A (IntAct/BioGRID) [PMID 32296183]; KIAA0408 (IntAct/BioGRID/HPRD) [PMID 16189514]; KIAA1217 (IntAct/BioGRID) [PMID 16189514, 25416956]; KIFC3 (IntAct/BioGRID) [PMID 25416956, 32296183]; KLC3 (IntAct/BioGRID) [PMID 25416956]; KLC4 (IntAct/BioGRID) [PMID 25416956]; KRT1 (IntAct/BioGRID) [PMID 25910212, 32296183]; KRT18 (IntAct/BioGRID/HPRD) [PMID 16189514, 31515488]; KRT19 (IntAct/BioGRID/HPRD) [PMID 16189514]; KRT2 (IntAct/BioGRID) [PMID 25910212, 32296183]; KRT20 (IntAct/BioGRID/HPRD) [PMID 16189514, 25416956, 31515488]; KRT4 (IntAct/BioGRID) [PMID 25416956, 32296183]; KRT5 (IntAct/BioGRID) [PMID 25416956, 32296183]; KRT6A (IntAct/BioGRID/HPRD) [PMID 16189514, 25416956, 25910212, 26871637, 31515488, 32296183]; KRT6B (IntAct/BioGRID/HPRD) [PMID 16189514, 25416956, 32296183]; KRT6C (IntAct/BioGRID) [PMID 25416956]; KRT71 (IntAct/BioGRID) [PMID 25416956, 32296183]; KRT72 (IntAct/BioGRID) [PMID 32296183].
KRT15 interacts with KRT73 (IntAct/BioGRID) [PMID 25416956, 32296183]; KRT74 (IntAct/BioGRID) [PMID 32296183]; KRT75 (IntAct/BioGRID) [PMID 32296183]; KRT77 (IntAct/BioGRID) [PMID 25416956, 32296183]; KRT78 (IntAct/BioGRID) [PMID 32296183]; KRT79 (IntAct/BioGRID) [PMID 25416956, 31515488, 32296183]; KRT8 (IntAct/BioGRID) [PMID 25416956, 32296183]; KRT80 (IntAct/BioGRID) [PMID 25416956, 32296183]; KRT81 (IntAct/BioGRID/HPRD) [PMID 16189514, 32296183]; KRT82 (IntAct/BioGRID) [PMID 32296183]; KRT83 (IntAct/BioGRID) [PMID 32296183]; KRT85 (IntAct/BioGRID) [PMID 32296183]; KRT86 (IntAct/BioGRID) [PMID 25416956, 31515488, 32296183]; LARP7 (BioGRID) [PMID 29845934]; LDOC1 (IntAct/BioGRID/HPRD) [PMID 16189514, 31515488]; LMO2 (IntAct/BioGRID) [PMID 25416956]; LMO4 (IntAct/BioGRID) [PMID 25416956, 32296183]; LNX1 (IntAct/BioGRID/HPRD) [PMID 16189514, 29892012, 32296183]; MAD2L1BP (IntAct/BioGRID/HPRD) [PMID 16189514]; MBD3 (IntAct/BioGRID) [PMID 25416956]; MCM10 (IntAct/BioGRID/HPRD) [PMID 16189514]; MEPCE (BioGRID) [PMID 29845934]; MINDY4 (BioGRID) [PMID 29795372]; MKI67 (IntAct/BioGRID) [PMID 26949251]; MORN3 (IntAct/BioGRID) [PMID 25416956].
KRT15 interacts with MOS (IntAct/BioGRID) [PMID 25416956, 32296183]; NEFL (IntAct/BioGRID) [PMID 25416956, 26871637]; NIF3L1 (IntAct/BioGRID) [PMID 16189514]; NOC4L (IntAct/BioGRID/HPRD) [PMID 16189514, 25416956]; NOD2 (BioGRID) [PMID 27812135]; NUDT18 (IntAct/BioGRID/HPRD) [PMID 16189514]; NUP54 (IntAct/BioGRID) [PMID 25416956, 31515488]; OIP5 (IntAct/BioGRID) [PMID 25416956, 31515488]; PCM1 (IntAct/BioGRID/HPRD) [PMID 16189514]; PGRMC2 (HPRD) [PMID 16189514]; PIK3R2 (IntAct/BioGRID) [PMID 19380743, 25416956]; PKN1 (IntAct/BioGRID) [PMID 25416956]; PKP1 (IntAct) [PMID 10852826]; PPP1R18 (IntAct/BioGRID) [PMID 25416956, 32296183]; PRKN (BioGRID) [PMID 35256949]; PRPF31 (IntAct/BioGRID) [PMID 25416956, 25910212, 32296183]; PRPF8 (BioGRID) [PMID 28515276]; PRPH (IntAct/BioGRID/HPRD) [PMID 16189514]; PSMA1 (IntAct/BioGRID/HPRD) [PMID 16189514, 25416956]; PSMB1 (IntAct/BioGRID) [PMID 25416956, 31515488, 32296183]; PSMC5 (IntAct/BioGRID/HPRD) [PMID 16189514, 29892012, 31515488]; RAB7A (BioGRID) [PMID 29360040]; RAD51D (IntAct/BioGRID) [PMID 25416956, 25910212, 31515488]; RAMAC (IntAct/BioGRID) [PMID 32296183]; RBCK1 (HPRD) [PMID 16189514].
KRT15 interacts with RCOR3 (IntAct/BioGRID/HPRD) [PMID 16189514, 25416956, 32296183]; RET (BioGRID) [PMID 16189514]; RHPN1 (IntAct/BioGRID/HPRD) [PMID 16189514]; RIBC1 (IntAct/BioGRID) [PMID 25416956]; RIBC2 (IntAct/BioGRID/HPRD) [PMID 16189514]; RNF208 (BioGRID) [PMID 31862882]; RNF6 (BioGRID) [PMID 26871637]; RPP25 (IntAct/BioGRID) [PMID 32296183]; RSPH14 (IntAct/BioGRID) [PMID 32296183]; RYBP (IntAct) [PMID 34316702]; SGF29 (IntAct/BioGRID/HPRD) [PMID 16189514, 21516116, 25416956, 32296183]; SIRPA (BioGRID) [PMID 25416956]; SLC6A14 (HPRD) [PMID 16189514]; SMARCB1 (IntAct/BioGRID) [PMID 27229929]; SMARCD1 (IntAct/BioGRID/HPRD) [PMID 16189514, 32296183]; SMARCE1 (IntAct/BioGRID) [PMID 25416956]; SNAPIN (IntAct/BioGRID) [PMID 32296183]; SPG21 (IntAct/BioGRID) [PMID 25416956]; SSX2IP (IntAct/BioGRID) [PMID 25416956]; TANK (IntAct/BioGRID) [PMID 30561431]; TBC1D21 (IntAct/BioGRID) [PMID 32296183]; TCHP (IntAct/BioGRID/HPRD) [PMID 16189514, 25416956, 31515488]; TEKT4 (IntAct/BioGRID/HPRD) [PMID 16189514]; TELO2 (IntAct/BioGRID) [PMID 21516116]; TFCP2 (BioGRID) [PMID 31501420].
KRT15 interacts with TIMM8A (IntAct/BioGRID) [PMID 25416956]; TLE5 (IntAct/BioGRID) [PMID 25416956]; TMSB4X (BioGRID) [PMID 25416956]; TRIM42 (IntAct/BioGRID) [PMID 25416956]; TRIML2 (IntAct/BioGRID) [PMID 32296183]; TSG101 (IntAct/BioGRID/HPRD) [PMID 16189514]; TTC23 (IntAct/BioGRID) [PMID 32296183]; TUBGCP4 (BioGRID) [PMID 16189514]; TXLNA (IntAct/BioGRID) [PMID 25416956, 32296183]; TXLNB (IntAct/BioGRID) [PMID 25416956, 32296183]; TXNDC11 (IntAct/BioGRID/HPRD) [PMID 16189514]; USHBP1 (IntAct/BioGRID/HPRD) [PMID 16189514]; USP2 (IntAct/BioGRID/HPRD) [PMID 16189514, 25416956]; WAC (IntAct/BioGRID/HPRD) [PMID 16189514, 25416956, 31515488, 32296183]; YAP1 (BioGRID) [PMID 31501420]; ZC2HC1C (IntAct/BioGRID/HPRD) [PMID 16189514, 25416956, 32296183]; ZFYVE26 (IntAct/BioGRID) [PMID 25416956]; ZGPAT (IntAct/BioGRID) [PMID 25416956, 26871637]; ZNF417 (IntAct/BioGRID) [PMID 25416956]; ZNF576 (IntAct/BioGRID) [PMID 25416956]; ZNF638 (IntAct/BioGRID/HPRD) [PMID 16189514]; ZNF688 (BioGRID) [PMID 26871637]; ZNF785 (BioGRID) [PMID 26871637].